Organism: Homo sapiens
Source: Enrichr library Rare Diseases GeneRIF ARCHS4 Predictions
Set type: genes associated with a disease
Resource: https://www.ncbi.nlm.nih.gov/gene/about-generif

Genes (200):
ABCA2, ABR, ADAM11, ADCY1, ADGRB2, ADGRL1, ADORA1, AGAP2, AK5, APBB1, APLP1, ARHGEF25, ARNT2, ASPNAT, ATP1A3, ATP1B2, ATP2B2, ATP2B3, B3GAT1, BRSK1, BSN, CA11, CABP1, CADM3, CALM1,
CALM3, CAMK2A, CAMK2B, CAMKK2, CASKIN1, CBLN3, CCK, CEND1, CHD5, CHN1, CHRM1, CLIP3, CLSTN3, CNTNAP1, CPLX1, CPLX2, CPNE6, DIRAS1, DIRAS2, DLG4, DLGAP1, DNAJB2, DNAJC6, DNM1, DOCK3,
ENO2, EPB41L1, FAIM2, FAM131B, FAM163B, FAM168A, FBXL16, GABBR1, GABBR2, GABRA1, GABRD, GALNT17, GAS7, GDI1, GNAO1, GPRC5B, GRIN1, GRIN2A, GRIN2C, HAPLN4, HCN2, HPCA, HPCAL4, IDS, IQSEC3,
JPH3, JPH4, KCNA1, KCNA2, KCNC1, KCNC3, KCNH3, KCNJ4, KCNJ9, KCNQ2, KCNS1, KCNT1, KIAA0513, KIF1A, KIF3C, KIF5A, KLC2, KNDC1, LGI3, LMTK3, LYNX1, MAP1A, MAP3K10, MAPK8IP1, MAPK8IP2,
MAPRE3, MAPT, MBP, MCF2L, MTURN, NAPB, NCDN, NCS1, NDRG2, NDRG4, NFASC, NGEF, NPTX1, NPTXR, NRGN, NRXN2, NXPH3, NYAP1, OLFM1, PACSIN1, PAQR6, PCDHGC5, PDZD4, PHF24, PHYHIP,
PIANP, PIP5K1C, PITPNM3, PKD1, PLEKHB1, PNMA8B, PPFIA3, PPFIA4, PPP2R2C, PPP3R1, PREPL, PRKAR1B, PSD, PTGDS, RAB3A, RAB6B, RAP1GAP, RAPGEF4, RASGRF1, RBFOX1, RBFOX3, RIMS3, RP5-1187M17.10, RPH3A, RUNDC3A,
SCAMP5, SCN1B, SCN2B, SCN4B, SEPTIN3, SEPTIN4, SEPTIN5, SLC12A5, SLC17A7, SLC1A2, SLC22A17, SLC25A23, SLC6A1, SLC6A17, SLC6A7, SLC8A2, SNAP25, SNAP91, SNCB, SNPH, SPTAN1, SPTBN4, SRCIN1, STMN3, STX1B,
STXBP1, SULT4A1, SV2A, SV2B, SYN1, SYN2, SYNGR1, SYNPR, SYP, SYT1, SYT11, TEF, THRA, TMEM151B, TMEM59L, TMOD2, TOM1L2, TPPP, TUBB4A, UNC13A, UNC5A, VAMP2, VSNL1, YWHAG, YWHAH

Set: Alternating hemiplegia of childhood
